Disease: Lynch syndrome 1
Species: Xenopus tropicalis
Database: Alliance of Genome Resources disease annotations
Description: A Lynch syndrome that has material basis in heterozygous mutations in the MSH2 gene on chromosome 2p21-p16.
Identifier: DOID:0070271
Synonyms: COCA 1; COCA1; Colon cancer, familial nonpolyposis, type 1; FCC1; hereditary non-polyposis colon cancer type 1; hereditary nonpolyposis colorectal cancer, type 1
Parent terms: is a Lynch syndrome
Evidence codes: IEA electronic annotation

Associated genes (1):
- msh2 (mutS homolog 2): implicated via orthology, IEA based on MSH2 (Hsa)
